# Nkx2-1 (NK2 homeobox 1)

Organism: Rattus norvegicus
Source: TFLink, small- and large-scale evidence

Targets (1):
Afp
